Organism: Mus musculus
Source: Enrichr library Allen Brain Atlas
Set type: genes expressed above or below the brain average in a brain structure
Resource: http://www.brain-map.org/

Up-regulated or higher (301):
Aamp, Adra2a, Aida, Aldh1l1, Alg2, Alk, Angel2, Ankrd2, Ap2m1, Hap1, Arhgap36, Arl10, Arl6, Armc2, Armc3, Asb4, Ascl1, Baiap3, Bdh2, Bex4, Bmper, Brd1, C12ORF10, C16ORF52, C19ORF53,
C1ORF198, C20ORF27, C22ORF23, C3ar1, C4ORF33, C5ORF42, C7ORF34, C9ORF50, Calcr, Cartpt, Cbx5, Ccdc68, Ccdc82, Cd177, Cd200, Cd63, Cd81, Cd8b1, Cd99l2, Cdc7, Cdk18, Cdk20, Cdkn2c, Chaf1a, Clcf1,
Cldn12, Cnpy4, Col2a1, Col6a6, Coq7, Creld1, Crybg2, Daxx, Ddx39b, Ddx55, Dgka, Dlk1, Dmbt1, Dock6, Donson, Dpysl2, Ece2, Ecel1, Edn3, Epm2aip1, Erp29, Esyt3, Evl, Exoc7, Exosc5,
Fah, FAM127C, Fam149a, Fam53a, Fbxo10, Fbxo17, Fbxo3, Fezf1, Ffar2, Flywch2, Fnip2, Foxm1, Fxyd6, Gabrp, Gabrq, Gal, Galns, Galr1, Gan, Get1, Ghr, Glo1, Gnai2, Gpr101, Gpr62,
Gpx3, Gramd1a, Grb10, Gsx1, Gtf2h2, Gtf3c2, Gtf3c6, Ngb, Hcrt, Hdac11, Hdac7, Hdc, Hip1r, Hmgxb3, Hspe1, Igf2, Il17f, Il6ra, Inpp5f, Isl1, Itih3, KIAA1024L, Kif16b, Kin, Kmt5c,
Krt34, Ldoc1, Lgals2, Lig1, Lin9, Lrrc58, Lsm1, Maged2, Magel2, Mapt, Marco, Mbd6, Megf8, Mesd, Mknk1, Morn1, Msx2, Mtss2, Mttp, N4bp1, Nags, Ncam1, Ndn, Ndufa12, Nenf,
Nfkb2, Nit2, Nkain2, Nme3, Nmrk1, Nnat, Nova1, Nr2c1, Nr5a1, Nrsn2, Nsfl1c, Nts, Nubpl, Nucb2, Odf4, Oprl1, Ostc, Pafah1b2, Pcca, Pcdh17, Pcsk1, Pcsk1n, Pcyox1, Pdia6, Pdyn,
Peg10, Peg3, Pfdn5, Phka1, Phospho2, Pigl, Pik3ip1, Pkia, Pkp3, Pla2g12a, Pla2g1b, Plagl1, Pmch, Pnma8b, Pnoc, Podxl2, Prmt2, Qrfp, Rab21, Rab27b, Rab9b, Ralb, Rbm27, Rbm4, Rbm6,
Rcn1, Rere, Rftn1, Rfx4, Rhbdd2, Rimklb, Ring1, Ripk3, Ripply2, Rpl13a, Rpl35a, Rpl37a, Rpl8, Rps12, Rps23, Rps24, Rps25, Rps26, Rps27a, Rps28, Rps8, Rtl5, Rwdd2a, S100a13, Scarb2,
Scg2, Selp, Sema4g, Shd, Shkbp1, Slc12a4, Slc1a4, Slc1a6, Slc25a15, Slc30a5, Slc7a6, Slc9a6, Smurf1, Sod1, Spcs2, Spint2, Spon2, Ssh1, Ssr1, Ssr4, Stard6, Stat5b, Stk31, Stx16, Syngr3,
Sypl2, Tac2, Tacr3, Taf15, Tapbp, Tektl1, Tent5a, Timp2, Tkt, Tlr9, Tmbim6, Tmed10, Tmed3, Tmed4, Tmem176b, Tmem183a, Tmem59l, Tnrc6a, Tox4, Trex1, Trh, Trhr, Trim39, Tro, Trp53bp1,
Tubg2, Txndc11, Txndc5, Ubl5, Ucp1, UGT1A4, Usp11, Usp9x, Vat1, Vps11, Vsig8, Wdr6, Wee2, Wfdc5, Xpc, Ydjc, Zbtb40, Zbtb5, Zcchc12, Zdbf2, Zdhhc20, Zfr, Zhx1, Zmym5, ZNF25,
ZNF483

Down-regulated or lower (300):
Rnaseh1, Cep72, Pias3, Zkscan5, Stt3b, Notch4, Rbpj, Pus7l, Golt1a, Zfp691, Cfp, Trim33, Il36g, Arhgap42, Ing3, Exoc5, Prrg2, Slc37a4, Fut7, Nfam1, Efhc1, Angptl4, Isg20l2, Nop10, Heatr5a,
Trim37, Lpar3, Saxo2, Ccdc13, Nfatc4, C10ORF128, Gigyf2, Cstf1, Gtsf1l, Acox3, Spmap2l, KIAA0196, Mxd1, Etfb, Harbi1, Kcnk6, S100a3, Ppargc1b, Pde6h, Tgm4, Cops9, Ift46, KIAA1377, Bdkrb2, Ephx4,
Man1c1, Lpp, Snx17, Prcp, Zfp382, Nanog, Chst15, Atp10a, Acbd5, ZNF585A, Aifm1, Sucnr1, Snip1, Klb, C1QTNF9B, Trim16, Lep, C5ORF63, KIAA2018, Ankrd12, Rnase6, C5ar1, Plin5, Dlgap3, Trmt6,
Mepe, Soat1, Pkd1l3, Ifnk, Selenoi, Sumo3, Hoxc4, Cip2a, Fbxo16, Ift70b, Nol10, Ampd1, Npm3, Tpcn1, Hps4, Poll, Lbr, Padi1, Gimap1-gimap5, Mtrf1l, Gfod1, Camsap1, Prrx1, Ccdc126, Kcns2,
Eif2ak1, St3gal6, Tfcp2l1, Cdkn2aip, Kcnmb1, Spata22, Crybg3, Plk4, Or1j1, Vwa3b, Ppm1h, Nedd1, Vsig10, Ttll10, Rufy4, Asb11, Plekhg6, Mysm1, Alg1, Lamtor3, Krt79, Fbxw7, Ccna1, Mrc2, Hdx,
Cdc42bpg, Otc, Rpgrip1l, Nploc4, Usp25, Hkdc1, Zbtb42, Ticam2, Pno1, Prps2, Gramd2a, Dpp3, Scnn1a, Coq8a, Cenpp, Ube3b, Vrk1, Wfdc1, C16ORF46, Kif9, C16ORF59, Mapkapk2, Cpa3, C12ORF60, Cfl2,
Thoc1, CMTM2, Mllt10, Tbxa2r, Ift54, TAS2R4, Rbmx, Plekhg5, ZNF438, Col4a6, Tmed5, Umodl1, Pcgf3, Ctla4, Or52i2, Srsf9, Plpbp, Slc38a9, SLC35E2B, Dppa2, Polr2g, Aoc2, Zmym1, Vps4b, Mlx,
Mecr, C1ORF64, Bin3, Kif2b, Coq9, Kcp, Shox2, Or51f2, Pcdhga4, Tmem45a, Irak4, Adgra2, Tstd1, Lrp4, C17ORF67, Fam171a2, Zfp354c, Sntn, CYP2C18, Crtam, Glt1d1, Paqr9, Gpkow, Zfp800, Trim11,
Hk3, KIAA1324L, Rpain, Gpr151, Lrriq3, Mbd2, Chst14, Epha2, Cox11, Cldn14, Rnf20, Fcamr, Camk1d, Srsf11, Bzw2, Mrpl46, Shc1, Pex10, C1ORF112, Mylpf, Pdzrn3, Fhit, Rint1, Irx4, Trp53inp2,
C11ORF86, Apob, Tmem135, Sctr, Rsph14, Actr6, C3ORF18, Supt7l, Nudt22, Ctsk, Hif1an, C4ORF22, Zfp2, Zscan30, Nup210l, Pdcd6, Cimap1a, Polh, Pdcd10, Tada1, Mpped2, Ybx2, Unc50, Eef1akmt2, Scarf2,
Or10j5, Vps36, Dusp12, Drc11, Aloxe3, Supv3l1, Ubtd2, Mfrp, C9ORF117, Prkd2, Mrps2, Cyp2r1, Pigb, Hoxc12, Hal, Ccno, Abraxas1, Hes2, Klf12, Mustn1, Pigo, Dock3, Il1rapl2, Phex, Trim8,
C12ORF29, Pde6c, Taf5l, Tmed6, Taf3, Pop5, C18ORF54, C10ORF62, Triml1, Spry3, Musk, Mtnr1b, Dpy19l4, Foxk1, Cklf, Dhx16, Kpna2, Gab3, Taf4b, Mex3c, Wrn, CXORF66, Pate2, Dio2, C9ORF9

Set: lower dorsal lateral hypothalamic area
